Organism: Macaca mulatta
Source: Gene Ontology annotations
Aspect: cellular component
Evidence codes: IBA biological aspect of ancestor; IEA electronic annotation

Genes annotated directly (5):
- TTYH1 (tweety family member 1): is active in, IBA | located in, IEA
- FTCD (formimidoyltransferase cyclodeaminase): located in, IEA
- NAPEPLD (N-acyl phosphatidylethanolamine phospholipase D): is active in, IEA
- STX17 (syntaxin 17): located in, IEA
- AQP8 (aquaporin 8): located in, IEA

GO term: smooth endoplasmic reticulum membrane
The lipid bilayer surrounding the smooth endoplasmic reticulum.
Identifier: GO:0030868
Synonyms: SER membrane; smooth ER membrane
Parent terms: is a endoplasmic reticulum membrane; is a bounding membrane of organelle; part of smooth endoplasmic reticulum
